Organism: Homo sapiens
Source: Enrichr library lncHUB lncRNA Co-Expression
Set type: genes whose expression correlates most with the named gene across public RNA-seq samples
Resource: https://amp.pharm.mssm.edu/lnchub/

Genes (100):
ABHD11, AIF1L, AMN, ANKRD2, BICC1, C9orf50, CATIP, CCDC148, CCDC198, CDH6, CHCHD10, CLCN5, CLTRN, CNDP2, COQ9, CRISP1, CTF1, CYP4F8, CYREN, CYS1, DCAF12L1, DEFB129, DEFB131A, DGLUCY, DYNC2LI1,
ECI1, EDDM3A, EMX2, ENKD1, EVC, FAHD1, FAM131C, FXYD2, FXYD6-FXYD2, GALNT11, GALNT14, GGTLC2, GLIS2, GRXCR1, GSTK1, HCFC1R1, HNF1B, HOGA1, HOXA3, HOXD8, IFT22, ILDR1, IMPA2, ITGB8, ITM2B,
KCP, KLHL14, LAPTM4A, LIAT1, LYG1, METTL27, MIEF2, NIT2, NXNL2, OGDHL, PATE1, PATE2, PATE3, PATE4, PAX2, PDZK1, PDZK1IP1, PIH1D2, PKHD1, POU3F3, PPP2R3A, PREPL, PTH2R, RAB11FIP2, RAI2,
RHEX, RSPH14, SEMG1, SEMG2, SHMT1, SLC16A12, SLC22A2, SLC22A5, SLC25A11, SLC2A11, SLC2A9, SLC3A1, SLCO4C1, SMTNL2, SPINK2, SPTLC3, TMEM139, TMEM140, TNFSF12-TNFSF13, TNFSF13, TPK1, TRABD2B, VPS37D, WNT9B, WWC1

Gene set: LINC02674
